# dental fluorosis

Organism: Homo sapiens
Source: Harmonizome dataset DISEASES Text-mining Gene-Disease Association Evidence Scores
Set type: disease
Association: gene-disease associations from automated text-mining of biomedical literature
Measurement: association by text-mining

Genes (50):
- MMP20 (matrix metallopeptidase 20)
- AMELX (amelogenin X-linked)
- AMELY (amelogenin Y-linked)
- KLK4 (kallikrein related peptidase 4)
- DMTF1 (cyclin D binding myb like transcription factor 1)
- MMP25 (matrix metallopeptidase 25)
- AMBN (ameloblastin)
- AMTN (amelotin)
- FIS1 (fission, mitochondrial 1)
- DEDD (death effector domain containing)
- CNOT8 (CCR4-NOT transcription complex subunit 8)
- MGAM (maltase-glucoamylase)
- ANGPTL6 (angiopoietin like 6)
- FBXO2 (F-box protein 2)
- ASIC2 (acid sensing ion channel subunit 2)
- PDZK1 (PDZ domain containing 1)
- AKR1A1 (aldo-keto reductase family 1 member A1)
- EIF2S1 (eukaryotic translation initiation factor 2 subunit alpha)
- COX4I1 (cytochrome c oxidase subunit 4I1)
- BGLAP (bone gamma-carboxyglutamate protein)
- CSN1S1 (casein alpha s1)
- MFN1 (mitofusin 1)
- FANCB (FA complementation group B)
- XBP1 (X-box binding protein 1)
- TIPARP (TCDD inducible poly(ADP-ribose) polymerase)
- SIL1 (SIL1 nucleotide exchange factor)
- IRF6 (interferon regulatory factor 6)
- CA6 (carbonic anhydrase 6)
- ENAM (enamelin)
- TFG (trafficking from ER to golgi regulator)
- CALCA (calcitonin related polypeptide alpha)
- NOVA2 (NOVA alternative splicing regulator 2)
- COL1A2 (collagen type I alpha 2 chain)
- CASP6 (caspase 6)
- SP7 (Sp7 transcription factor)
- ERN1 (endoplasmic reticulum to nucleus signaling 1)
- ATG7 (autophagy related 7)
- NFATC1 (nuclear factor of activated T cells 1)
- ATG5 (autophagy related 5)
- FYN (FYN proto-oncogene, Src family tyrosine kinase)
- PER1 (period circadian regulator 1)
- UCP2 (uncoupling protein 2)
- TRIM37 (tripartite motif containing 37)
- FOXM1 (forkhead box M1)
- ERAS (ES cell expressed Ras)
- DDIT3 (DNA damage inducible transcript 3)
- RUNX2 (RUNX family transcription factor 2)
- SMAD2 (SMAD family member 2)
- PTH (parathyroid hormone)
- SIRT1 (sirtuin 1)
